# 16735089-Table1

Organism: Homo sapiens
Source: Harmonizome dataset GeneSigDB Published Gene Signatures
Set type: PubMedID
Association: gene-PubMedID associations by PubMedID of publication reporting gene signature
Measurement: association by data aggregation

Genes (75):
- ACTN1 (actinin alpha 1)
- AEBP1 (AE binding protein 1)
- AHNAK2 (AHNAK nucleoprotein 2)
- AKR1C2 (aldo-keto reductase family 1 member C2)
- AKR1C3 (aldo-keto reductase family 1 member C3)
- BACE2 (beta-secretase 2)
- C2CD3 (C2 domain containing 3 centriole elongation regulator)
- CCDC28B (coiled-coil domain containing 28B)
- CCL11 (C-C motif chemokine ligand 11)
- CCL2 (C-C motif chemokine ligand 2)
- CCN2 (cellular communication network factor 2)
- CCNE1 (cyclin E1)
- CD36 (CD36 molecule (CD36 blood group))
- CEMIP (cell migration inducing hyaluronidase 1)
- CMAHP (cytidine monophospho-N-acetylneuraminic acid hydroxylase, pseudogene)
- CNIH3 (cornichon family AMPA receptor auxiliary protein 3)
- COL18A1 (collagen type XVIII alpha 1 chain)
- COL7A1 (collagen type VII alpha 1 chain)
- COL8A2 (collagen type VIII alpha 2 chain)
- CTNNAL1 (catenin alpha like 1)
- CXCL6 (C-X-C motif chemokine ligand 6)
- CYLD (CYLD lysine 63 deubiquitinase)
- DDX17 (DEAD-box helicase 17)
- DONSON (DNA replication fork stabilization factor DONSON)
- DPYSL3 (dihydropyrimidinase like 3)
- F2R (coagulation factor II thrombin receptor)
- GSDMB (gasdermin B)
- H1-10 (H1.10 linker histone)
- HAUS7 (HAUS augmin like complex subunit 7)
- HMGXB4 (HMG-box containing 4)
- HSF1 (heat shock transcription factor 1)
- HTR2B (5-hydroxytryptamine receptor 2B)
- IL32 (interleukin 32)
- IL6 (interleukin 6)
- INHBA (inhibin subunit beta A)
- IP6K1 (inositol hexakisphosphate kinase 1)
- ITGA3 (integrin subunit alpha 3)
- LIF (LIF interleukin 6 family cytokine)
- LPP (LIM domain containing preferred translocation partner in lipoma)
- MAP2K3 (mitogen-activated protein kinase kinase 3)
- MARS1 (methionyl-tRNA synthetase 1)
- MAST2 (microtubule associated serine/threonine kinase 2)
- MMP3 (matrix metallopeptidase 3)
- NFKB2 (nuclear factor kappa B subunit 2)
- NOTCH2NLA (notch 2 N-terminal like A)
- NR3C1 (nuclear receptor subfamily 3 group C member 1)
- NSUN5P1 (NSUN5 pseudogene 1)
- OLFML3 (olfactomedin like 3)
- PDPN (podoplanin)
- PNN (pinin, desmosome associated protein)
- PPME1 (protein phosphatase methylesterase 1)
- PTGS1 (prostaglandin-endoperoxide synthase 1)
- PTPRE (protein tyrosine phosphatase receptor type E)
- RAD23A (RAD23 nucleotide excision repair protein A)
- RANBP9 (RAN binding protein 9)
- RASGRP1 (RAS guanyl releasing protein 1)
- RBPMS (RNA binding protein, mRNA processing factor)
- RELB (RELB proto-oncogene, NF-kB subunit)
- RPL27 (ribosomal protein L27)
- RUNX1 (RUNX family transcription factor 1)
- SETD5 (SET domain containing 5)
- SLAMF8 (SLAM family member 8)
- SLC1A3 (solute carrier family 1 member 3)
- SLCO3A1 (solute carrier organic anion transporter family member 3A1)
- SRPX2 (sushi repeat containing protein X-linked 2)
- SUSD6 (sushi domain containing 6)
- SYNC (syncoilin, intermediate filament protein)
- TIAM1 (TIAM Rac1 associated GEF 1)
- TIMP3 (TIMP metallopeptidase inhibitor 3)
- TNFRSF11B (TNF receptor superfamily member 11b)
- TNFRSF21 (TNF receptor superfamily member 21)
- TNFSF4 (TNF superfamily member 4)
- VEZF1 (vascular endothelial zinc finger 1)
- ZNF611 (zinc finger protein 611)
- ZNF668 (zinc finger protein 668)

Study: PMID:16735089
Link: http://genesigdb.org/genesigdb/signaturedetail.jsp?signatureId=16735089-Table1
